Organism: Arabidopsis thaliana
Source: Gene Ontology annotations
Aspect: molecular function
Evidence codes: IBA biological aspect of ancestor; IEA electronic annotation; ISS sequence or structural similarity; NAS non-traceable author statement; TAS traceable author statement

Genes annotated directly (7):
- GYRB2 (DNA GYRASE B2): enables, IEA; IBA
- RHL2 (Spo11/DNA topoisomerase VI, subunit A protein): enables, TAS PMID:12401175; IEA
- TOP6B (topoisomerase 6 subunit B): enables, IEA; ISS PMID:11410368
- AT1G60460 (uncharacterized protein): enables, TAS PMID:26917763
- TOPII (topoisomerase II): enables, IEA; IBA
- GYRB1 (DNA gyrase subunit B): enables, IEA; IBA
- GYRA (DNA GYRASE A): contributes to, IBA | enables, IEA

Genes annotated directly: enables, IEA (4):
AT2G13720, AT5G53960, ATSPO11-1, SPO11-2

Complexes and other annotated entities (2):
- SPO11 meiotic recombination initiation complex: enables, NAS PMID:17018031
- SPO11 DNA endo-reduplication complex: enables, NAS PMID:17018031

GO term: DNA topoisomerase type II (double strand cut, ATP-hydrolyzing) activity
Catalysis of a DNA topological transformation by transiently cleaving a pair of complementary DNA strands to form a gate through which a second double-stranded DNA segment is passed, after which the severed strands in the first DNA segment are rejoined, driven by ATP hydrolysis. The enzyme changes the linking number in multiples of 2.
Identifier: GO:0003918
Synonyms: DNA topoisomerase type II activity
Parent terms: is a DNA topoisomerase activity; is a ATP-dependent activity, acting on DNA
Child terms with annotated genes: DNA negative supercoiling activity (3)
